Organism: Rattus norvegicus
Source: miEAA, miRWalk Organs mature

microRNAs (2):
- rno-miR-23a-3p
- rno-miR-27a-3p

microRNA set: T-Lymphocytes
